# glycogen binding

Organism: Xenopus tropicalis
Source: Gene Ontology annotations
Aspect: molecular function
Evidence codes: IBA biological aspect of ancestor

Binding to glycogen.

Genes annotated directly: enables, IBA (8):
LOC100486900, ppp1r3e, ppp1r3g, ppp1r3a, ppp1r3c.2, ppp1r3b, ppp1r3d, ppp1r3c

Identifier: GO:2001069
Parent terms: is a polysaccharide binding
